Organism: Mus musculus
Source: Mouse Genome Informatics, Mammalian Phenotype annotations of single-gene genotypes

Genes whose perturbation gives this phenotype (16):
- Adgrv1 (adhesion G protein-coupled receptor V1): Adgrv1<tm1Pwh>/Adgrv1<tm1Pwh> PMID:16775142; Adgrv1<tm1Msat>/Adgrv1<tm1Msat> PMID:17567809
- Cacna1d (calcium channel, voltage-dependent, L type, alpha 1D subunit): Cacna1d<tm1Hssh>/Cacna1d<tm1Hssh> PMID:15357422; Cacna1d<tm1Jst>/Cacna1d<tm1Jst> PMID:17074442
- Cdh23 (cadherin related 23 (otocadherin)): Cdh23<12J>/Cdh23<12J> PMID:20644563
- Chrna10 (cholinergic receptor, nicotinic, alpha polypeptide 10): Chrna10<tm1Jbou>/Chrna10<tm1Jbou> PMID:18077337
- Chrna9 (cholinergic receptor, nicotinic, alpha polypeptide 9): Chrna9<tm1Bedv>/Chrna9<tm1Bedv> PMID:18077337; Chrna9<tm1Elgo>/Chrna9<tm1Elgo> PMID:19166271
- Cib2 (calcium and integrin binding family member 2): Cib2<em1Xuzg>/Cib2<em1Xuzg> PMID:29255404
- Fscn2 (fascin actin-bundling protein 2): Fscn2<em1Fhan>/Fscn2<em1Fhan> PMID:30082328
- Hpn (hepsin): Hpn<tm1Qwu>/Hpn<tm1Qwu> PMID:17620368
- Kcnq4 (potassium voltage-gated channel, subfamily Q, member 4): Kcnq4<tm1.2Tjj>/Kcnq4<tm1.2Tjj> PMID:16437162
- Pdzd7 (PDZ domain containing 7): Pdzd7<tm1a(EUCOMM)Wtsi>/Pdzd7<tm1a(EUCOMM)Wtsi> PMID:24334608
- Psap (prosaposin): Psap<tm1Suz>/Psap<tm1Suz> PMID:17167097
- Slc26a5 (solute carrier family 26, member 5): Slc26a5<tm3Jnz>/Slc26a5<tm3Jnz> PMID:18466744
- Tecta (tectorin alpha): Tecta<tm1Gpr>/Tecta<tm1Gpr> PMID:11087000; Tecta<tm1.1Ogha>/Tecta<tm1.1Ogha> PMID:20142329; Tecta<tm1.1Ogha>/Tecta<+> PMID:20142329
- Thrb (thyroid hormone receptor beta): Thrb<tm1Df>/Thrb<tm1Df> PMID:11739587
- Tmem63b (transmembrane protein 63b): Tmem63b<em1Yss>/Tmem63b<em1Yss> PMID:32375046
- Whrn (whirlin): Whrn<tm1b(EUCOMM)Wtsi>/Whrn<tm1b(EUCOMM)Wtsi> PMID:27117407

Further genes annotated to more specific terms (11):
- Alg10 (ALG10 alpha-1,2-glucosyltransferase)
- Atp2b2 (ATPase, Ca++ transporting, plasma membrane 2)
- Chd7 (chromodomain helicase DNA binding protein 7)
- Clrn1 (clarin 1)
- Espn (espin)
- hb (head bobber)
- Myo7a (myosin VIIA)
- Otos (otospiralin)
- Pou1f1 (POU domain, class 1, transcription factor 1)
- Strc (stereocilin)
- Ush1g (USH1 protein network component sans)

Phenotype: abnormal cochlear outer hair cell physiology
any functional anomaly in processes pertinent to the function of cochlear OHCs which are known to enhance the performance of the cochlea, both qualitatively (increased selectivity) and quantitatively (increased sensitivity); in addition to the mechanoelectric transduction required for auditory sensation, OHCs also perform electromechanical transduction, whereby transmembrane voltage drives rapid changes in the length and stiffness of OHCs at audio frequencies in vitro (electromotility)
Identifier: MP:0004434
Synonyms: abnormal cochlear OHC physiology
Parent terms: is a abnormal cochlear hair cell physiology
Child terms with annotated genes: abnormal cochlear microphonics (17); abnormal cochlear outer hair cell electromotility (2)
